GO term: creatine:sodium symporter activity
Species: Sus scrofa
Database: Gene Ontology annotations
Description: Enables the transfer of a solute or solutes from one side of a membrane to the other according to the reaction: creatine(out) + Na+(out) = creatine(in) + Na+(in).
Identifier: GO:0005309
Parent terms: is a creatine transmembrane transporter activity; is a monocarboxylate:sodium symporter activity
Aspect: molecular function
Evidence codes: IEA electronic annotation

Genes annotated directly (1):
- SLC6A8 (solute carrier family 6 member 8): enables, IEA
